Sodium ion transport-associated
Homo sapiens, Harmonizome dataset InterPro Predicted Protein Domain Annotations

Link: https://www.ebi.ac.uk/interpro/entry/IPR010526
Set type: protein domain
Association: protein-protein domain associations by sequence similarity to domain signatures
Measurement: association by computational motif search

Genes (10):
SCN10A, SCN11A, SCN1A, SCN2A, SCN3A, SCN4A, SCN5A, SCN7A, SCN8A, SCN9A
